Gene list: ovary serous adenocarcinoma
Species: Homo sapiens
Database: Harmonizome dataset DISEASES Text-mining Gene-Disease Association Evidence Scores
Description: An ovary adenocarcinoma that derives_from the lining of a cavity that produces a serum-like fluid (a serous cavity). (Human Disease Ontology, DOID_5744)
Set type: disease
Association: gene-disease associations from automated text-mining of biomedical literature
Measurement: association by text-mining

Genes (34):
UBE4A ZNF217 USP2 PNPT1 USP14 EPHB1 AHRR AMY1A AMY1C AMY1B LGALS7B HTRA3 SP3 LONP1 MYEF2 CACNA1B HTRA2 JUP KCNMA1 CYP19A1 TNFRSF10B MAPK1 TAGLN COL4A5 LGALS7
HTRA1 BIRC5 NANOG GKN2 MGP FTL FTH1 ESR2 THY1
